Organism: Homo sapiens
Source: Alliance of Genome Resources disease annotations
Evidence codes: IAGP association of genotype and phenotype

Associated genes (1):
- TSPAN7 (tetraspanin 7): implicated, IAGP

Disease: non-syndromic X-linked intellectual disability 58
A non-syndromic X-linked intellectual disability characterized by mild to moderate intellectual disability and no consistent dysmorphic features that has material basis in hemizygous mutation in the TSPAN7 gene on chromosome Xp11.4.
Identifier: DOID:0112024
Synonyms: INTELLECTUAL DISABILITY, X-LINKED 58; MRX58; TSPAN7-RELATED CONDITION; XLID58; X-linked intellectual developmental disorder 58; X-linked mental retardation 58
Parent terms: is a non-syndromic X-linked intellectual disability; is a X-linked recessive disease
